Organism: Homo sapiens
Source: DSigDB
Evidence: approved drug, ChEMBL activity

Targets (1):
- EGFR (epidermal growth factor receptor)

Compound: Afatinib
